abnormal kidney collecting duct intercalated cell morphology
Mus musculus (genes given as human orthologs), Harmonizome dataset MPO Gene-Phenotype Associations

any structural anomaly of any of the functionally distinct subtypes of cells (alpha or beta) found on the kidney collecting duct epithelium that regulate acid-base homeostasis and play an important role in the kidney's response to acidosis and alkalosis; alpha-intercalated cells secrete acid whereas beta-intercalated cells secrete base; metabolic acidosis results in the conversion of beta- cells to alpha-intercalated cells giving the kidney a greater ability to secrete protons and return pH to the normal range (Mammalian Phenotype Ontology, MP_0011754)

Link: http://www.informatics.jax.org/searches/Phat.cgi?id=MP:0011754
Set type: phenotype
Association: gene-phenotype associations from phenotyping studies of knockout mice
Measurement: association by various assays depending on phenotype

Genes (1):
- TFCP2L1 (transcription factor CP2 like 1)
